# four-way junction DNA binding

Organism: Rattus norvegicus
Source: Gene Ontology annotations
Aspect: molecular function
Evidence codes: IBA biological aspect of ancestor; IDA direct assay; IEA electronic annotation; ISO sequence orthology; ISS sequence or structural similarity

Binding to a DNA segment containing four-way junctions, also known as Holliday junctions, a structure where two DNA double strands are held together by reciprocal exchange of two of the four strands, one strand each from the two original helices.

Genes annotated directly (16):
- Abl1 (ABL proto-oncogene 1, non-receptor tyrosine kinase): enables, IEA; ISO
- Blm (BLM RecQ like helicase): enables, IEA; ISO
- Fancm (FA complementation group M): enables, IBA
- Gen1 (GEN1 structure-specific endonuclease): enables, IEA; ISO
- Hmgb1 (high mobility group box 1): enables, IDA PMID:1547772
- Mecp2 (methyl CpG binding protein 2): enables, IDA PMID:16314321
- Men1 (menin 1): enables, ISO
- Msh2 (mutS homolog 2): contributes to, ISO
- Msh6 (mutS homolog 6): contributes to, IEA; ISO
- Rad51b (RAD51 paralog B): contributes to, ISO
- Rad51c (RAD51 paralog C): contributes to, IBA; IEA; ISO
- Rad51d (RAD51 paralog D): contributes to, ISO
- Wrn (WRN RecQ like helicase): enables, ISO
- Xrcc2 (X-ray repair cross complementing 2): contributes to, IBA; IEA; ISO
- Xrcc3 (X-ray repair cross complementing 3): contributes to, IBA; IEA; ISO
- Yy1 (YY1 transcription factor): enables, ISO

Genes annotated directly: enables, ISS (4):
LOC134483981 Hmgb3 Hmgb1l2 LOC134485624

Identifier: GO:0000400
Synonyms: Holliday junction binding
Parent terms: is a DNA secondary structure binding
Child terms with annotated genes: open form four-way junction DNA binding (1); crossed form four-way junction DNA binding (1)
